# organelle fusion

Organism: Aspergillus nidulans FGSC A4
Source: Gene Ontology annotations
Aspect: biological process
Evidence codes: IBA biological aspect of ancestor

The creation of a single organelle from two or more organelles.

Genes annotated directly (2):
- ANIA_02461 (tethering complex subunit PEP5): involved in, IBA
- digA (tethering complex subunit PEP3): involved in, IBA

Further genes annotated to more specific terms (37):
- ANIA_00244 (CORVET complex membrane-binding subunit VPS8)
- ANIA_00571 (uncharacterized protein)
- ANIA_00706 (protein usoA)
- ANIA_00763 (protein vps3)
- ANIA_00802 (phosphatidate phosphatase PAH1)
- ANIA_01093 (dynamin-related GTPase MGM1)
- ANIA_01229 (putative vesicle transport v-SNARE protein Gos1)
- ANIA_01334 (putative vacuolar transporter chaperon Vtc1)
- ANIA_01771 (putative nuclear membrane fusion protein Kar5)
- ANIA_01912 (putative dynamin GTPase)
- ANIA_01973 (v-SNARE protein VTI1)
- ANIA_02169 (syntaxin family protein)
- ANIA_02419 (putative plasma membrane SNARE protein (Sec9))
- ANIA_03424 (oxysterol-binding protein related protein OSH3)
- ANIA_03842 (Rab family GTPase rabB)
- ANIA_04416 (SNAP receptor PEP12)
- ANIA_04551 (uncharacterized protein)
- ANIA_04876 (protein vps41)
- ANIA_05125 (uncharacterized protein)
- ANIA_05127 (SNARE domain- containing protein)
- ANIA_05169 (uncharacterized protein)
- ANIA_06337 (uncharacterized protein)
- ANIA_06531 (protein vps45)
- ANIA_06897 (mitofusin)
- ANIA_08248 (mitofusin complex protein UGO1)
- ANIA_08488 (palmitoyltransferase YKT6)
- ANIA_08769 (SNAP receptor SNC2)
- ANIA_09526 (t-SNARE syntaxin)
- ANIA_10849 (putative vacuolar morphogenesis protein AvaB)
- ANIA_10878 (transporter YIP1)
- avaA
- klpA
- sey1 (dynamin-like GTPase SEY1)
- sly1 (syntaxin-binding protein)
- tlgB (syntaxin-like protein tlgB)
- vac8 (protein anchor VAC8)
- vp16 (tethering complex subunit VPS16)

Identifier: GO:0048284
Parent terms: is a organelle organization
Child terms with annotated genes: karyogamy (3); mitochondrial fusion (4); organelle membrane fusion (23); vacuole fusion (11)
